# StemCell_Greco07_50genes_MSCs

Organism: Homo sapiens
Source: GeneSigDB
Tissue: Stem Cell
Study organism: Human
Source paper: PMID 17761754, Table21

Table 2. Top-ranked genes targeted by OCT4 in human MSCs. Data represent the 50 highest-ranked genes with known functions that were enriched with anti-OCT4. Chromatin was analyzed by chromatin immunoprecipitation-DNA selection and ligation; n=3.

Genes (41):
SLC6A20, H2AC21, SOX8, FGF23, TACR3, ATF1, MNAT1, IGFBPL1, CDK4, PTPRG, ACOX1, PCDH7, AGXT2, QTRT2, SKP2, MORF4, ANKRD23, FRG1, SLC2A10, ZNF605, EYA4, DENND2B, NOLC1, CCL13, TRAPPC6B,
MID1, SUCLA2, NPHP1, GLIPR1, ACTN1, EGR1, ASF1B, EMILIN1, FXR2, OR13C5, USP9X, GPAA1, FXYD7, HSF2BP, LTO1, HPSE
